Organism: Homo sapiens
Source: DisGeNET, all sources
Class: Disease or Syndrome

Score 0.3 or more (44):
- INS (insulin)
- CAT (catalase)
- CD69 (CD69 molecule)
- CHRM2 (cholinergic receptor muscarinic 2)
- CP (ceruloplasmin)
- CRP (C-reactive protein)
- CTSH (cathepsin H)
- DDIT3 (DNA damage inducible transcript 3)
- HLA-DQA1 (major histocompatibility complex, class II, DQ alpha 1)
- HLA-DQB1 (major histocompatibility complex, class II, DQ beta 1)
- HLA-DRB1 (major histocompatibility complex, class II, DR beta 1)
- HP (haptoglobin)
- HSD11B2 (hydroxysteroid 11-beta dehydrogenase 2)
- IFNG (interferon gamma)
- IGF1 (insulin like growth factor 1)
- IL2RA (interleukin 2 receptor subunit alpha)
- IL6 (interleukin 6)
- IL10 (interleukin 10)
- ITPR3 (inositol 1,4,5-trisphosphate receptor type 3)
- KCNJ11 (potassium inwardly rectifying channel subfamily J member 11)
- NOS1 (nitric oxide synthase 1)
- NOS3 (nitric oxide synthase 3)
- PAX4 (paired box 4)
- PRKCQ (protein kinase C theta)
- CCL20 (C-C motif chemokine ligand 20)
- SLC11A1 (solute carrier family 11 member 1)
- STAT3 (signal transducer and activator of transcription 3)
- ABCC8 (ATP binding cassette subfamily C member 8)
- HNF1A (HNF1 homeobox A)
- TNF (tumor necrosis factor)
- TYK2 (tyrosine kinase 2)
- AIFM1 (apoptosis inducing factor mitochondria associated 1)
- SH2B3 (SH2B adaptor protein 3)
- CLEC16A (C-type lectin domain containing 16A)
- PTPN22 (protein tyrosine phosphatase non-receptor type 22)
- FGF21 (fibroblast growth factor 21)
- IL19 (interleukin 19)
- IL20 (interleukin 20)
- SLC29A3 (solute carrier family 29 member 3)
- BACH2 (BACH transcriptional regulator 2)
- C1QTNF6 (C1q and TNF related 6)
- GLIS3 (GLIS family zinc finger 3)
- IL27 (interleukin 27)
- CASP12 (caspase 12 (gene/pseudogene))

Disease: Brittle diabetes
UMLS: C0342302
